Organism: Homo sapiens
Source: Harmonizome dataset GO Biological Process Annotations 2015
Set type: biological process

Genes (20):
- AHCY (adenosylhomocysteinase)
- AK7 (adenylate kinase 7)
- CXCR2 (C-X-C motif chemokine receptor 2)
- ELANE (elastase, neutrophil expressed)
- GATA3 (GATA binding protein 3)
- HMGB1 (high mobility group box 1)
- ICAM1 (intercellular adhesion molecule 1)
- IL1RN (interleukin 1 receptor antagonist)
- IL20RB (interleukin 20 receptor subunit beta)
- IL25 (interleukin 25)
- IL2RA (interleukin 2 receptor subunit alpha)
- IL5RA (interleukin 5 receptor subunit alpha)
- NOTCH1 (notch receptor 1)
- NOTCH2 (notch receptor 2)
- NPFF (neuropeptide FF-amide peptide precursor)
- OPRM1 (opioid receptor mu 1)
- PNMA1 (PNMA family member 1)
- RASGRP1 (RAS guanyl releasing protein 1)
- RBPJ (recombination signal binding protein for immunoglobulin kappa J region)
- TNF (tumor necrosis factor)

Set: inflammatory response to antigenic stimulus
An inflammatory response to an antigenic stimulus, which can be include any number of T cell or B cell epitopes. (Gene Ontology, GO_0002437)
Link: http://amigo.geneontology.org/amigo/term/GO:0002437
